Organism: Homo sapiens
Source: Enrichr library PFOCR Pathways 2023
Set type: genes read from a pathway figure of a published paper
Resource: https://pfocr.wikipathways.org/

Genes (9):
- AGA (aspartylglucosaminidase)
- BAD (BCL2 associated agonist of cell death)
- C2 (complement C2)
- CHIA (chitinase acidic)
- CHIA1
- GAL (galanin and GMAP prepropeptide)
- PDGFB (platelet derived growth factor subunit B)
- SI (sucrase-isomaltase)
- STH (saitohin)

Gene list: PMC7460641 F3a
Study: PMC7460641
